microRNA set: positive regulation of hepatocyte apoptotic process (GO:1903945)
Species: Mus musculus
Database: miEAA, GO Annotations indirect mature

microRNAs (2):
mmu-miR-15a-5p mmu-miR-34b-5p
